Relations of Homo sapiens GJB4 in MSigDB transcription factor motif sets, through Pathway Commons

GJB4 has its expression controlled by FOXA1; LMO2; PAX4; TCF3; TP53.